Regulatory CD4 T cell, Peripheral blood
Homo sapiens, CellMarker 2.0

Papers: Effects of sex and aging on the immune cell landscape as assessed by single-cell transcriptomic analysis. Proceedings of the National Academy of Sciences of the United States of America 2021 (PMID 34385315)
Tissue: Peripheral blood
Condition: normal

Marker genes (1):
- FOXP3 (forkhead box P3): experiment (PMID 34385315)
